Term: ICD10:D470
Species: Homo sapiens
Database: DISEASES (Jensen lab), knowledge channel; confidence from 1 to 5

Genes annotated directly: confidence 5, MedlinePlus (7):
TET2, THPO, MPL, JAK2, STIM1, CALR, ORAI1
